YAP6 (Yap6p)
Saccharomyces cerevisiae, TFLink, small-scale evidence

Targets (3):
- ARO9 (aromatic-amino-acid:2-oxoglutarate transaminase): Identification by mass spectrometry [Yeastract]; PMID 23388641, 24170807
- CCC1 (Ccc1p): tag visualisation by luciferase assay [Yeastract]; PMID 25368382, 24170807
- FLO11 (Flo11p): Identification by mass spectrometry,chromatin immunoprecipitation array [Yeastract]; PMID 12399584, 15343339, 16709784, 23388641, 24170807
